Organism: Homo sapiens
Source: ChEA3 tissue library, fibroblast
Content: genes co-expressed with the factor in samples of this tissue

Co-expressed genes (300):
TRIL, CYP26A1, PTPRT, KALRN, GPR149, CPE, CHST11, ATRNL1, LRP1B, BRINP1, GOLGA2P7, PODXL2, SEMA6B, CLCN4, SCAMP5, ATP2B3, LAPTM4B, ASCL5, AC009014.3, CRY2, BRSK1, KIF1A, SLC22A17, FAM222A, SLAIN1,
CALB2, ITM2A, CYFIP2, POU2AF2, NRXN2, SLC23A2, EGF, TRIM9, CA11, PCSK1N, POU2AF3, DUSP26, FOXO6, DLX1, ITPR1, ANK2, CHRNA3, CRACDL, CNTN5, CNTN6, RIMBP2, FBLL1, IGFBPL1, MCC, COL25A1,
HS6ST3, HES6, KIF5C, LMO1, SCRT1, CNTN1, ITGA9, COL22A1, LRRC4B, ABCD2, HR, SORCS1, OGDHL, ADGRL1, SLC35D3, KIF1B, DCLK1, ASTN1, NCDN, IGFBP2, ADGRB3, GTF3C1, HOXB4, FZD1, UNC5A,
HLF, NCAM1, RAP1GAP, FAT3, IGHE, PPM1L, NAP1L2, GAP43, GTPBP1, ADCY1, TTBK1, SEMA5B, ATP8A1, SFTPA2, ZBTB18, DOCK3, PSD, THSD7A, SPAG6, KCNJ4, ENHO, DTX1, AKAP8L, BMF, GPC5,
NBL1, MAPK8IP1, BRINP3, APBB1, KRTAP5-2, FAM171A2, DISP3, DLG2, TTYH2, HEPACAM2, SNAP25, INSYN1, SEPTIN3, MYCL, MMP15, KCNA5, FAM53B, ASPNAT, DLX2, RRAGD, FRZB, MAPK8IP3, LRRC10B, ROBO1, NCAM2,
NEUROG3, NRXN1, GSC, SYT7, CLASP2, ADGRB2, PPP1R1B, EFNA3, DTX3, ZNF609, NEUROD4, BRSK2, SLC8A3, SEPTIN6, HAPLN4, CTNNB1, DDX24, CHD4, C14orf180, MAP3K10, CSPG4P10, DYNC1I1, PBXIP1, JPH3, BRINP2,
PDE3A, TMEM100, TCHH, OLFM3, MTCL3, SBF1, HERC1, ZNF608, SLC4A10, FAM131B, FBXL21P, ARVCF, SPTBN2, LMTK3, INSRR, NELL2, ROR2, NCOA1, AEN, SNAP91, KDM5B, R3HDM2P1, ATP6V0E2, TCF20, FAM184A,
PPFIA3, RARB, KBTBD11, IGF1, RALGDS, NTRK1, RPRM, NGB, KRTAP3-2, ATP1A3, TUB, EGLN3, CACNA1I, SPTBN1, FOXK1, NEUROG2, CAMK4, FREM1, OR3A2, RP11-3L10.2, FBXO21, SCARA5, PCDHAC1, NSG2, GPR174,
CPNE4, SLC17A1, KDM5C, GPC2, CAMSAP3, XPR1, GADD45G, SYT1, KRTAP5-1, SNPH, RP11-346J10.2, CYP26C1, LMTK2, PITPNM1, SNN, DIPK1B, PPP1R16B, CHD8, TMEM95, PIK3R1, GPRIN3, CCDC177, PLPPR3, RUFY3, CELF1,
PPFIA2, PPFIA4, CACNG7, KCNK12, UBC, OR11M1P, CNIH2, SMIM10L2B, BCR, RELL2, PRSS12, CSRNP3, BEGAIN, TMOD2, ZDHHC11B, DUSP8, FGD6, NRSN1, TMEM132A, ADAM22, AMBRA1, INSM1, CLSTN3, EPHB2, MYT1L,
NCS1, GRM5, MTOR, CDR1, TRIM10, RMND5A, SPOCK2, MDFI, TCEAL2, TLE1, HECTD4, TRAF4, SYP, MERTK, ATP6V0A1, CEP85L, TMEFF1, SF3B1, ANKS1A, GSR, STMN3, SPTAN1, CDK5R1, PFKM, LRIG1,
GLCE, BIRC6, TMEM121B, UBR5, ARHGAP42, ARHGAP9, BCL2L1, RP11-578F21.4, RORA, UBE2QL1, DDB1, GPC3, PCP4L1, GDF11, MYO7A, CDS1, SRGAP3, IRF2BP1, PLCG2, ZNF91, CAND1, LRRC8B, FBXW7, NGRN, LGI2

Transcription factor: RAX (retina and anterior neural fold homeobox)
